Organism: Rattus norvegicus
Source: Gene Ontology annotations
Aspect: biological process
Evidence codes: IEA electronic annotation; ISO sequence orthology; ISS sequence or structural similarity

Genes annotated directly (3):
- Prox1 (prospero homeobox 1): involved in, IEA; ISO
- Pdpn (podoplanin): involved in, ISS; ISO
- Nr2f2 (nuclear receptor subfamily 2, group F, member 2): involved in, IEA; ISO

GO term: lymphatic endothelial cell fate commitment
The commitment of a venous blood vessel endothelial cell to a lymphatic endothelial cell fate and its capacity to differentiate into a lymphatic endothelial cell.
Identifier: GO:0060838
Parent terms: is a endothelial cell fate commitment; part of lymphatic endothelial cell differentiation
